Drugs and their targets in the Therapeutic Target Database (DSigDB)
Organism: Homo sapiens

4,4'-Difluorobenzil: inhibitor of CES1
CHEMBL242930: inhibitor of CES1
5-(Trifluoromethoxy)isatin: inhibitor of CES1
CHEMBL397739: inhibitor of CES1
6,7-dichloro-1H-indole-2,3-dione: inhibitor of CES1
3383-21-9: inhibitor of CES1
CHEMBL398109: inhibitor of CES1
4,6-Dichloroisatin: inhibitor of CES1
4-Piperidinopiperidine: inhibitor of CES1
CHEMBL394557: inhibitor of CES1
4-Chloro-7-methyl isatin: inhibitor of CES1
1-(4-chlorophenyl)-2-(4-methylphenyl)ethane-1,2-dione: inhibitor of CES1
CHEMBL155621: inhibitor of CES1
CHEMBL242288: inhibitor of CES1
p-Methoxybenzil: inhibitor of CES1
CHEMBL242721: inhibitor of CES1
1-(3,4-Dichlorobenzyl)-1H-indole-2,3-dione: inhibitor of CES1
CHEMBL440542: inhibitor of CES1
CHEMBL402615: inhibitor of CES1
4,5-dichloro-1H-indole-2,3-dione: inhibitor of CES1
CHEMBL155396: inhibitor of CES1
4-(2-Oxo-2-phenyl-acetyl)-benzoic acid: inhibitor of CES1
4,4'-Dimethylbenzil: inhibitor of CES1
CHEMBL299096: inhibitor of CES1
Chloranil: inhibitor of CES1, ACHE, BCHE
2-nitrophenanthrene-9,10-dione: inhibitor of CES1, ACHE, BCHE
Acenaphthenequinone: inhibitor of CES1, BCHE
9,10-Phenanthrenequinone: inhibitor of CES1, BCHE
1H-Indene-1,2(3H)-dione: inhibitor of CES1, BCHE
cholic acid: inhibitor of CES1, PLA2G1B, FECH
Pyripyropene A: inhibitor of CES1, SOAT2
Oleanilide: inhibitor of CES1, SOAT2
Dalcetrapib: inhibitor of CETP; drug s of CETP
NSC-40331: inhibitor of CETP
Anacetrapib: inhibitor of CETP; drug s of CETP
CHEMBL67129: inhibitor of CETP; drug s of CETP
TETRAHYDROQUINOLINE A: inhibitor of CETP
Tetrahydroquinoline B: inhibitor of CETP
NSC-89508: inhibitor of CETP
Torcetrapib: inhibitor of CETP; drug s of CETP
